Disease: combined or isolated pituitary hormone deficiency 8
Species: Caenorhabditis elegans
Database: Alliance of Genome Resources disease annotations
Description: A combined pituitary hormone deficiency that has material basis in heterozygous mutation in the ROBO1 gene on chromosome 3p12.
Identifier: DOID:0061018
Synonyms: Combined Pituitary Hormone Deficiency 8; CPHD8
Parent terms: is a autosomal dominant disease; is a combined pituitary hormone deficiency
Evidence codes: IEA electronic annotation

Associated genes (1):
- sax-3 (Protein sax-3): implicated via orthology, IEA based on ROBO1 (Hsa)
